Organism: Homo sapiens
Source: ChIP-Atlas target genes
Method: ChIP-seq peaks within 1 kb of the transcription start site, averaged over public experiments; at most 1,000 genes are listed

Genes ranked by mean peak score (1000):
NAPA, ILF3, NAMPT, SPNS1, CDK4, UBAP2L, LTAP1, M6PR, KLRG1, UBE2Q1, PPP1R3E, SLC25A40, DBF4, PATL1, STARD9, TOP3A, SMCR8, XKR9, LACTB2, USP9X, SULT1C2, USP32, SLC35E2B, TNFRSF14, LARP1,
GM2A, MTHFR, CLCN6, TRAPPC6A, BLOC1S3, GET4, CBFA2T2, ADCK1, SLC25A13, G6PC3, SPATC1L, CUTA, MTCH2, CAPN3, TXN, TRPM7, RPL27, LONP1, CATSPERD, VPS18, SLC20A1, SNX8, GRN, RRAGD, AVPI1,
SORBS3, RAB32, RAB7A, GPR143, BIRC7, DYRK1A, WIPI1, PIP4P1, HNRNPF, NIFK, UBTD1, MMS19, CAST, LAMTOR1, CLCN7, SLC35E2A, MAZ, UAP1L1, GNA13, RHBDD3, EWSR1, BAX, SEPHS2, INHBE, ESCO1,
PER3, PKD1L2, NAGLU, CLN6, PRKAG2, FNIP1, TIMM22, CTCF, LARP4B, AFF4, RRAGC, ACSS2, CMIP, STAT2, HSPB2, CRYAB, DDIT3, SCGB1D2, HPS5, GTF2H1, STX4, MNT, HMOX1, DESI2, FBRS,
TRIB1, SRSF2, MFSD11, UNK, CYTH1, TBC1D5, MRPL40, HIRA, ATP5MC1, FNIP2, GIPC1, CAMLG, DHDDS, TRAPPC3, VPS37C, THEM6, TSC1, GFI1B, SLC35A4, APBB3, NOL8, CENPP, CPVL, CHN2, NPC1,
UBA52, SLC33A1, GNB2, MFSD8, ABHD18, VAT1, WRAP53, TP53, NR1D1, PHF1, ASPSCR1, ZDHHC17, COX7A2L, DUSP3, TRAPPC2L, GALNS, MTRNR2L8, GPNMB, YTHDF1, SH2B1, TMEM116, ERP29, PTBP1, PLK3, TUFM,
COPRS, SRGAP1, SCAND1, TNRC6A, KCNAB2, NPC2, ISCA2, IGF2R, TRMT2A, RANBP1, ST6GALNAC2, GTF2A1, ARFGEF2, RAB11FIP4, TMEM87B, YOD1, PFKFB2, CLIC4, INSIG1, PLD6, DUS3L, GNPDA1, NOCT, EIF3B, EEF2K,
SLC39A13, DOK7, KDM8, SLC61A1, FZD5, ADSS2, PGRMC2, ASPH, TLK1, PLD3, C19orf47, PARD6B, GATAD2A, IFI30, TSC22D1, AKR1A1, EIF4H, AFG3L2, WDR81, FAM174C, NDRG1, TGFA, AP3D1, NAGK, FLCN,
CDC25C, GPR146, ANKRD36, WDR62, THAP8, TOM1, RELL1, ZNF655, FAM124A, SRRM1, B3GAT3, PPIB, HEXA, KAT5, RRAS, PKD1, ATXN2L, SNX3, COX5A, LANCL2, ANKRD36C, PGAP6, EIF1, CRYM, AGAP3,
FAM53C, PRXL2B, NEU1, PC, VPS13C, UTP18, MBTD1, SPG21, TMEM141, USP36, CKS2, MINDY2, ZNFX1, CLTA, RAB26, MXD1, ZNF318, CDIPT, SLC3A2, TIMM44, PDS5A, ASAH1, PLAAT3, SLC25A10, CNNM2,
ACSL1, WDR19, GNAI2, WASHC5, NSMCE2, NTAQ1, NADK, PRMT3, POR, SMDT1, BRI3, ZNF219, SKAP2, CD63, GFM1, GMEB2, MRPS15, PKNOX1, LRRC58, LAMP1, ATXN7L3, BAIAP2, PPP1R12B, ALK, DNAJC13,
SMARCA4, LRPPRC, STAT3, PPM1H, CALR, MAP3K2, TOR3A, RAN, THNSL1, TEN1, ACOX1, UBE2B, CDKL3, PAXIP1, SAE1, METTL23, JMJD6, GSR, NF2, MAX, ATIC, BOD1, ATP6V0D1, SOD2, CD68,
PPP6R1, CLN3, LIN54, CPQ, EEPD1, EIF4A3, CARM1, NOLC1, KCTD7, BZW2, ANKMY2, AMDHD2, CREBRF, PRKCI, KLF6, SERF2, LYSET, MOAP1, PRR19, PAFAH1B3, ATF2, FUS, ZCCHC3, XPNPEP3, ST13,
MTMR14, HSD17B14, BARD1, LRFN4, UTP11, TSEN54, CASKIN2, ACP5, PTDSS2, BHLHE40, ASMTL, ANKRD33B, RFESD, CTNNBIP1, SLF2, CLTC, FAM86B1, CTDP1, SMPD1, UQCRH, LRRC41, TMEM60, PHTF2, LRRFIP1, NR6A1,
CIC, CCSER2, ZFX, KANK2, GMPPA, CYP20A1, VPS26C, TIGD2, RARG, DBP, PSMC4, CPEB1, RMND1, DCPH1, SLC26A1, MLST8, MCRIP1, APOLD1, QTMAN, ATG101, TMPPE, GLB1, FOXRED2, JUND, GPRC5A,
NPTN, EIF3D, HOXA5, ATP6V0C, MYBL1, RNH1, CBX7, TRIP6, BCL6, AHCYL2, ANKRD13A, C20orf96, ZNF84, UNC13D, FRAT2, CAPZA2, DOHH, OGA, DVL2, SUZ12, METTL8, DCAF17, ELL, SLC25A33, ATP6V1B2,
TMEM144, TRIB3, OSGIN1, NCOA6, COLEC11, YY1AP1, DAP3, RORC, KLHDC7A, PDK3, RBPJ, LSM14B, TAF15, CAMTA1, PDCL3, USP2, CBX2, RAD9A, HEXB, DDX39A, RILP, CYC1, CNPY2, SLC25A19, CUL3,
AXIN1, SLK, ANKRD1, SLC71A2, ZNF76, EP300, MRPL38, DR1, RNF13, NDUFS7, PDIA4, ANKRD12, UQCRC2, GFPT1, TMEM170B, GPRC5C, OTUD1, UVRAG, ATP13A3, ZNRF2, PIKFYVE, DENND3, QTGAL, UIMC1, SYNCRIP,
PIAS4, ARHGAP5, TTLL4, HAGHL, SET, LRRC42, IFT25, KPNA3, ANKRD10, SNAP29, PI4KA, PMVK, MORC3, RALGDS, IDI1, MET, PTDSS1, MTERF3, RNF130, MAN1B1, PTPN23, PIK3R3, NKIRAS1, STX7, ELOVL7,
KHK, POLD1, RBBP6, RAD51B, GPR108, VAC14, SMC3, CRY1, ANKHD1-EIF4EBP3, ANKHD1, DPP7, SEL1L, SPRING1, RNFT2, PDXDC1, CD164, LCORL, PRKCSH, PAXX, ODAD3, FARP2, ARAF, COMMD8, ABL1, SYNRG,
FADS2, DIP2C, PLA2G6, NCKAP1, PIP4K2B, RAB8A, GABARAP, RHOQ, ATP6V1E2, TMEM14C, PDPR, XPOT, ALDH4A1, MOSPD2, FANCB, COPS7A, BIRC6, IGFN1, RPL23A, IFRD1, SCAF4, ULK4, BHLHE41, SLC25A18, SBNO1,
MRPL34, EIF4A1, CNOT6, NR1D2, PTP4A2, DCXR, ASH1L, SLC9A8, LEPROT, LEPR, ADAM10, HIP1, SMIM14, TMEM201, ELK1, TBL2, MYO9B, HAUS8, WASF2, YWHAG, TIGD5, EEF1D, OSBPL1A, RBM15, CLYBL,
FADS1, SCAMP3, THRAP3, MYL12A, G3BP2, ATP6V1C1, MTA3, KCNG3, VAMP1, ESRP2, HLF, SRI, SPAG9, SCLY, RAD23A, LYRM2, POLG, SCARB2, FAM47E, ARHGEF5, PANK3, PHRF1, GRIPAP1, TRIM63, TOMM34,
ZZZ3, HMGN2, WBP2, CCDC43, C21orf91, HNF4G, GALNT10, KDM7A, CHRM4, SIRT2, NFKBIB, THAP7, FSD2, BZW1, CHKA, TIPARP, VPS4B, GPSM3, RIMOC1, ZNF300, PLCH2, SS18L1, PSMA7, HHIPL1, CCDC85C,
ATP6V0E1, GOLGA5, ZNF706, PTPRM, EIF4B, BCL7B, SOCS5, PNKD, VEZT, STRN, FGD6, DDX42, CCDC47, CTSD, DDX10, PARP2, BLOC1S6, SHROOM2, GABARAPL2, SPSB2, RAB3IL1, TMEM52, SPART, TMEM18, ATP6V1E1,
CASC3, B3GALNT2, USF2, PAPSS1, NCOA2, TPP1, EGLN2, TBC1D17, L1CAM, AKT1S1, ANKRD36B, VEGFB, P4HB, FBXO27, PHLPP1, MGAT1, TANGO2, RPP25, MRPS24, ARHGEF35, UTP3, ZNF367, TSPAN4, STOM, EED,
MICOS13, HSD11B1L, BIN1, NCAPH2, LMF2, GPSM1, PLEKHA3, WTAP, RAB28, SFR1, ZNF384, FGFR4, BRAT1, MRPL45, MAPK3, POLR3E, CTSL, CDK11A, PAXBP1, MORF4L2, MRPS16, ABCB8, UBFD1, EARS2, IL40,
TCOF1, GPC1, NUDT14, GRINA, NPAT, ATM, MLLT10, IMPA2, ADGRG1, SNRPA, ACTMAP, PEPD, MAFG, PCM1, SIRT1, AAAS, PCBP1, MCOLN1, MAP7D1, GARS1, RITA1, DDX54, RAB17, CENPN, TRIM37,
DYNLT4, BTBD19, PFDN4, TCIRG1, CAMKK1, ADAM22, MRNIP, KIFC1, TK1, KDM4C, STX3, IFT27, UBN1, GLYR1, DCK, RSL1D1, STX8, CFAP52, TST, MPST, ATP6V1G1, TRIM24, NRAS, SELENOH, GOLT1A,
FBXL12, RUSC2, TARDBP, TAOK2, UBE2N, TRMT112, PRDX5, ZDHHC5, SERTAD2, XYLB, UBAC1, SLC36A1, PCYT2, DAZAP2, SCAMP4, ADAT3, RAB6A, MBLAC1, RPL19, PIGU, PDHX, APIP, SPG11, HMGCS1, CDK16,
KLF16, TIGD6, HMGXB3, NDST2, GCNT3, DPP3, BICDL1, MAP2K7, MED26, PARK7, FRAT1, ZNF248, SCAF11, OSTM1, MYL12B, MACF1, ANAPC11, ALYREF, RANBP9, ARL4A, MTMR10, CALCOCO1, ARNT, DYNLT2, ERMARD,
ARRB2, SHBG, SAT2, GALNT11, CHIC2, PXDC1, CDON, C2orf69, CPEB2, OS9, ETFDH, C4orf46, SREBF2, TFAP4, PPIA, MRPL58, CDKN2AIP, NRL, DCAF11, MCUR1, IFT52, BAIAP2L2, COIL, SLC4A2, CDIP1,
TTLL7, ECI2, STK3, TP53BP1, SHPK, CTNS, ICAM1, SLC45A4, VMAC, NDUFA11, TMEM184A, DNMT1, CHCHD5, HPCAL1, MAFF, HDGF, R3HDM2, TEF, SLC9B1, TSPAN14, HNRNPH2, BCAS4, KLF13, GABARAPL1, CXADR,
RSU1, MFN2, PSAP, CACUL1, COX20, COA7, BICD1, SEMA4A, ATF3, COMMD5, TAF6L, NMRK2, IQCH, GIGYF1, AAGAB, HPS1, OPA3, FDXR, MAP3K14, PCDH1, CUL5, CNOT8, TMEM59, KLF3, MIDEAS,
STARD10, AHCY, MSANTD3, URGCP, UBE2D4, KCTD2, ATP5PD, ZBTB40, USP15, NIPSNAP2, RRP1, KCTD5, KBTBD2, SRCAP, LOC730183, SLC25A29, PIM1, NAPEPLD, BBS9, MTCH1, SH2B3, DGCR6L, MYH9, FAM81A, CAPRIN2,
OSBPL8, HIBADH, FOSL2, FAM107A, LOC100289561, INTS9, HMBOX1, UROS, BCCIP, VPS26A, SLC25A25, NAIF1, HNRNPL, ASF1B, UBE2D3, POLR2J3, TBC1D30, GNS, TBX2, CARD19, TLCD3A, CCDC9, DOCK11, ARHGEF28, KMT2B,
TMT1B, ZNF768, TMEM250, GAA, SOCS3, MCCC1, RAB10, UBE3D, CYCS, ODC1, NFATC2IP, JOSD1, FEM1A, H6PD, TSPAN17, LSS, BFAR, WDSUB1, HEXIM1, FOS, ICE1, AHI1, RTL10, GNB1L, TM2D2,
ADAM9, RRAGB, ZBTB37, PA2G4, CFAP410, JOSD2, ZNF652, TOLLIP, NABP1, BPHL, SHMT2, STK4, ZNF335, STAT1, LUC7L2, CALR3, C19orf44, SMARCD2, PRDX4, CC2D1B, MAOA, UBTF, EFCAB13, TMEM53, ARMH1,
HBP1, TACC1, RAD52, NRCAM, CERS5, LTBR, C19orf48P, STK35, SLC66A1, PNPLA8, AKR7A2, CPEB4, ZBTB2, DENND4B, BSDC1, TRIM47, BDH1, AEBP2, RRM2B, NARF, CBX8, AGTPBP1, MID1, RMND5B, HNRNPU,
ZNF487, PPP5D1P, CALM3, OSGEP, FAM156A, APEX1, SUV39H2, HYOU1, CAPZB, GCLC, TNFAIP3, PSMD8, INPP5A, ATG9A, ANKZF1, SS18, DUSP1, FMC1-LUC7L2, FMC1, MVD, AMN1, TUBB4B, CHCHD10, SRPK2, HIVEP1

Factor: VCP (valosin containing protein)
